# Charcot-Marie-Tooth disease type 1E

Organism: Mus musculus
Source: Alliance of Genome Resources disease annotations
Evidence codes: IEA electronic annotation; TAS traceable author statement

A Charcot-Marie-Tooth disease type 1 that has material basis in autosomal dominant mutation in the peripheral myelin protein-22 gene (PMP22).

Associated genes (1):
- Pmp22 (peripheral myelin protein 22): implicated via orthology, IEA based on PMP22 (Hsa) | implicated, TAS (Pmp22<Tr-2J>)

Identifier: DOID:0110153
Synonyms: Charcot-Marie-Tooth disease and deafness; Charcot-Marie-Tooth disease-deafness; Charcot-Marie-Tooth disease, demyelinating type 1E; Charcot-Marie-Tooth neuropathy and deafness, autosomal dominant; CMT1E; deafness with Charcot-Marie-Tooth disease
Parent terms: is a Charcot-Marie-Tooth disease type 1; is a autosomal dominant disease; is a sensorineural hearing loss
